# L-glutamine, sodium:proton antiporter activity

Organism: Bos taurus
Source: Gene Ontology annotations
Aspect: molecular function
Evidence codes: ISS sequence or structural similarity

Enables the transfer of a solute or solutes from one side of a membrane to the other according to the reaction: H+(in) + L-glutamine(out) + Na+(out) = H+(out) + L-glutamine(in) + Na+(in).

Genes annotated directly (1):
- SLC38A5 (solute carrier family 38 member 5): enables, ISS

Identifier: GO:0140830
Parent terms: is a L-glutamine transmembrane transporter activity; is a sodium:proton antiporter activity; is a amino acid:monoatomic cation antiporter activity
